regulation of extrinsic apoptotic signaling pathway
Homo sapiens, Gene Ontology annotations

Any process that modulates the frequency, rate or extent of extrinsic apoptotic signaling pathway.

Identifier: GO:2001236
Synonyms: regulation of extrinsic apoptotic signalling pathway
Parent terms: is a regulation of apoptotic signaling pathway
Regulates: regulates extrinsic apoptotic signaling pathway
Child terms with annotated genes: regulation of extrinsic apoptotic signaling pathway via death domain receptors (38); negative regulation of extrinsic apoptotic signaling pathway (76); positive regulation of extrinsic apoptotic signaling pathway (43); regulation of extrinsic apoptotic signaling pathway in absence of ligand (27)
Aspect: biological process
Evidence codes: IDA direct assay; IMP mutant phenotype

Genes annotated directly (4):
- ACSL5 (acyl-CoA synthetase long chain family member 5): involved in, IDA (occurs in enterocyte of epithelium of intestinal villus) PMID:17681178
- DEPTOR (DEP domain containing MTOR interacting protein): involved in, IMP PMID:19446321
- TRAF1 (TNF receptor associated factor 1): involved in, IDA PMID:10692572
- MADD (MAP kinase activating death domain): involved in, IDA PMID:11577081

Further genes annotated to more specific terms (120):
AGT, PMAIP1, SP100, HSPA1B, GDNF, MAP2K5, PARK7, BID, FEM1B, PHIP, GPX1, LTBR, ACVR1, GPER1, FASLG, FAIM, IL1A, TERT, MIR222, IFI6, SH3RF1, TLR6, IGF1, FAIM2, FYN,
KLF4, FADD, ZMYND11, MAPK7, MIR199A1, TNFSF10, TRAF2, STX4, TNFSF12, NRG1, FGB, UNQ5830/PRO19650/PRO19816, GSK3B, INHBA, BCL10, SERPINE1, ICAM1, PSME3, CD40LG, MCL1, BMP4, TNF, G0S2, SFRP2, GATA1,
DDX3X, NOL3, UNC5B, HTT, TNFSF11, AR, HMOX1, PML, NRP1, RIPK1, BCL2L1, LGALS3, HSPA1A, BMP5, PYCARD, TMC8, BCL2L14, SCG2, WWOX, SFRP1, ITGAV, SCRT2, CSF2, SIAH2, LTA,
TNFAIP3, ARHGEF2, PPP2R1B, APP, AGTR2, NOS3, BIRC6, TNFSF14, CYLD, PEA15, TNFRSF12A, ATF3, PF4, TCF7L2, BRCA1, SRC, TMBIM1, HTRA2, DEDD2, RET, FGG, SNAI2, HYAL2, CAV1, IL1B,
TNFSF15, GRINA, THBS1, RNF34, RELA, ITGA6, FGA, PELI3, MIR142, PAK2, RFFL, ITM2C, BCL2, AKT1, TGFBR1, TLR4, MIR221, CFLAR, GSTP1, LTB
